Organism: Homo sapiens
Source: Probes & Drugs

Targets (6):
- SIRT1 (sirtuin 1): biochemical pActivity 4.4
- ELANE (elastase, neutrophil expressed): biochemical pActivity 4.61
- FGF6 (fibroblast growth factor 6): biochemical pActivity 4.32
- SIRT5 (sirtuin 5): biochemical pActivity 4.31
- SIRT2 (sirtuin 2): biochemical pActivity 4.34
- SIR2: biochemical pActivity 4.24

Compound: SIRTINOL
